Organism: Homo sapiens
Source: Harmonizome dataset TISSUES Curated Tissue Protein Expression Evidence Scores
Set type: tissue
Association: protein-tissue associations by integrating evidence from manual literature curation
Measurement: association by literature curation

Genes (117):
- TBC1D8 (TBC1 domain family member 8)
- PTGS2 (prostaglandin-endoperoxide synthase 2)
- DGKE (diacylglycerol kinase epsilon)
- MMRN1 (multimerin 1)
- ICAM2 (intercellular adhesion molecule 2)
- SLC13A4 (solute carrier family 13 member 4)
- ERN1 (endoplasmic reticulum to nucleus signaling 1)
- POLI (DNA polymerase iota)
- TXNDC17 (thioredoxin domain containing 17)
- SCD5 (stearoyl-CoA desaturase 5)
- PLTP (phospholipid transfer protein)
- ITGA10 (integrin subunit alpha 10)
- PLXDC1 (plexin domain containing 1)
- EMCN (endomucin)
- FOCAD (focadhesin)
- FN1 (fibronectin 1)
- LIPG (lipase G, endothelial type)
- THBS1 (thrombospondin 1)
- ATP7A (ATPase copper transporting alpha)
- IDS (iduronate 2-sulfatase)
- VCL (vinculin)
- ZNF71 (zinc finger protein 71)
- IRAK2 (interleukin 1 receptor associated kinase 2)
- JAG1 (jagged canonical Notch ligand 1)
- ZNF211 (zinc finger protein 211)
- BMAL2 (basic helix-loop-helix ARNT like 2)
- UBAC1 (UBA domain containing 1)
- TACC2 (transforming acidic coiled-coil containing protein 2)
- TNFRSF25 (TNF receptor superfamily member 25)
- OTOGL (otogelin like)
- NDOR1 (NADPH dependent diflavin oxidoreductase 1)
- S1PR1 (sphingosine-1-phosphate receptor 1)
- SELE (selectin E)
- PDE4D (phosphodiesterase 4D)
- CSGALNACT2 (chondroitin sulfate N-acetylgalactosaminyltransferase 2)
- SCFD2 (sec1 family domain containing 2)
- FADD (Fas associated via death domain)
- DOCK5 (dedicator of cytokinesis 5)
- CDC5L (cell division cycle 5 like)
- GATA2 (GATA binding protein 2)
- KCNIP2 (potassium voltage-gated channel interacting protein 2)
- ESM1 (endothelial cell specific molecule 1)
- CD109 (CD109 molecule)
- FGD6 (FYVE, RhoGEF and PH domain containing 6)
- RANBP1 (RAN binding protein 1)
- HERPUD1 (homocysteine inducible ER protein with ubiquitin like domain 1)
- PPP3CC (protein phosphatase 3 catalytic subunit gamma)
- IFITM3 (interferon induced transmembrane protein 3)
- PROCR (protein C receptor)
- GNS (glucosamine (N-acetyl)-6-sulfatase)
- ITGA2 (integrin subunit alpha 2)
- APOL2 (apolipoprotein L2)
- TNFAIP1 (TNF alpha induced protein 1)
- APOL3 (apolipoprotein L3)
- SKIL (SKI like proto-oncogene)
- FOSL2 (FOS like 2, AP-1 transcription factor subunit)
- NDST1 (N-deacetylase and N-sulfotransferase 1)
- PTX3 (pentraxin 3)
- ADD2 (adducin 2)
- RIPK2 (receptor interacting serine/threonine kinase 2)
- ZNF419 (zinc finger protein 419)
- NDRG1 (N-myc downstream regulated 1)
- MED6 (mediator complex subunit 6)
- NOD1 (nucleotide binding oligomerization domain containing 1)
- CDH5 (cadherin 5)
- TMEM204 (transmembrane protein 204)
- COX7A2 (cytochrome c oxidase subunit 7A2)
- ANXA2 (annexin A2)
- ATRIP (ATR interacting protein)
- STYX (serine/threonine/tyrosine interacting protein)
- CFLAR (CASP8 and FADD like apoptosis regulator)
- POGLUT2 (protein O-glucosyltransferase 2)
- DGKZ (diacylglycerol kinase zeta)
- FBXO9 (F-box protein 9)
- TGM2 (transglutaminase 2)
- VWF (von Willebrand factor)
- CHST1 (carbohydrate sulfotransferase 1)
- AKAP12 (A-kinase anchoring protein 12)
- LAMC1 (laminin subunit gamma 1)
- P4HA3 (prolyl 4-hydroxylase subunit alpha 3)
- KIF20A (kinesin family member 20A)
- ADAMTS1 (ADAM metallopeptidase with thrombospondin type 1 motif 1)
- RPL5 (ribosomal protein L5)
- CCN2 (cellular communication network factor 2)
- CDCA8 (cell division cycle associated 8)
- VCAM1 (vascular cell adhesion molecule 1)
- RIPK1 (receptor interacting serine/threonine kinase 1)
- FIBP (FGF1 intracellular binding protein)
- MYLK (myosin light chain kinase)
- RASD2 (RASD family member 2)
- CHST2 (carbohydrate sulfotransferase 2)
- CXCR3 (C-X-C motif chemokine receptor 3)
- ZRANB1 (zinc finger RANBP2-type containing 1)
- OTOG (otogelin)
- EIF3M (eukaryotic translation initiation factor 3 subunit M)
- IL33 (interleukin 33)
- ZNF580 (zinc finger protein 580)
- ARL1 (ARF like GTPase 1)
- ACE (angiotensin I converting enzyme)
- ABI1 (abl interactor 1)
- TBXA2R (thromboxane A2 receptor)
- FOSL1 (FOS like 1, AP-1 transcription factor subunit)
- HHIP (hedgehog interacting protein)
- ECE1 (endothelin converting enzyme 1)
- TNFAIP2 (TNF alpha induced protein 2)
- ANGPT2 (angiopoietin 2)
- FLNB (filamin B)
- JAM2 (junctional adhesion molecule 2)
- SCARF1 (scavenger receptor class F member 1)
- PDSS1 (decaprenyl diphosphate synthase subunit 1)
- SMAD7 (SMAD family member 7)
- GP1BA (glycoprotein Ib platelet subunit alpha)
- WDR26 (WD repeat domain 26)
- HERC6 (HECT and RLD domain containing E3 ubiquitin protein ligase family member 6)
- SNN (stannin)
- RORA (RAR related orphan receptor A)
- ARL4A (ARF like GTPase 4A)

Gene list: blood vessel endothelium
